# Axenfeld-Rieger syndrome type 1

Organism: Caenorhabditis elegans
Source: Alliance of Genome Resources disease annotations
Evidence codes: IEA electronic annotation

An Axenfeld-Rieger syndrome characterized by abnormal development of the anterior segment of the eye, and results in blindness from glaucoma in approximately 50% of affected individuals that has material basis in heterozygous mutation in the homeobox transcription factor gene PITX2 on chromosome 4q25.

Associated genes (1):
- unc-30 (Homeobox domain-containing protein;Homeobox protein unc-30): implicated via orthology, IEA based on PITX2 (Hsa), Pitx2 (Mmu)

Identifier: DOID:0110120
Synonyms: RGS; RIEG; RIEG1; Rieger syndrome type 1
Parent terms: is a umbilical hernia; is a myotonic dystrophy type 1; is a anodontia; is a Axenfeld-Rieger syndrome; is a anus disease; is a Facies; is a Corneal Opacity; is a Craniofacial Abnormalities
